peptidyl-lysine methylation
Candida dubliniensis CD36, Gene Ontology annotations

The methylation of peptidyl-lysine to form either the mono-, di- or trimethylated derivative.

Identifier: GO:0018022
Parent terms: is a protein methylation; is a peptidyl-lysine modification
Aspect: biological process
Evidence codes: IEA electronic annotation

Genes annotated directly (1):
- CD36_34650 (protein-lysine N-methyltransferase): acts upstream of or within, IEA
